Organism: Rattus norvegicus
Source: miEAA, GO Annotations indirect mature

microRNAs (4):
- rno-miR-150-5p
- rno-miR-29b-3p
- rno-miR-29a-3p
- rno-miR-203a-3p

microRNA set: positive regulation of positive chemotaxis (GO:0050927)
